Organism: Xenopus laevis
Source: Gene Ontology annotations
Aspect: biological process
Evidence codes: IEA electronic annotation

Genes annotated directly (1):
- adk.S: acts upstream of or within, IEA

GO term: adenosine salvage
Any process that generates adenosine, adenine riboside, from derivatives of it without de novo synthesis.
Identifier: GO:0006169
Parent terms: is a purine ribonucleoside salvage; is a adenosine biosynthetic process
